# chaperone-mediated protein folding

Organism: Homo sapiens
Source: miEAA, miRPathDB GO Biological process mature

microRNAs (1):
hsa-miR-221-3p
